Organism: Mus musculus
Source: miEAA, miRTarBase mature

microRNAs (1):
mmu-miR-301b-3p

microRNA set: Meox1
